Gene list: adult circulatory system
Species: Drosophila melanogaster
Database: FlyEnrichr library Anatomy GeneRIF Predicted zscore
Set type: genes predicted for the term from their co-expression with genes already linked to it

Genes (9):
AGO1, fz, Inx2, noc, EcR, shg, Wnt5, Eph, ed
